Organism: Canis lupus familiaris
Source: Gene Ontology annotations
Aspect: molecular function
Evidence codes: IBA biological aspect of ancestor; IEA electronic annotation

Genes annotated directly (2):
- METTL2A (methyltransferase 2A, tRNA N3-cytidine): enables, IBA; IEA
- METTL8 (methyltransferase 8, tRNA N3-cytidine): enables, IBA; IEA

GO term: tRNA (cytidine-N3)-methyltransferase activity
Catalysis of the reaction: a cytidine in tRNA + S-adenosyl-L-methionine = an N3-methylcytidine in tRNA + H+ + S-adenosyl-L-homocysteine.
Identifier: GO:0052735
Synonyms: S-adenosyl-L-methionine:tRNA (cytosine-3-)-methyltransferase activity; S-adenosyl-L-methionine:tRNA cytosine-3-methyltransferase activity; transfer ribonucleate cytosine 3-methyltransferase activity; tRNA (cytidine-3-)-methyltransferase activity; tRNA (cytosine 3)-methyltransferase activity; tRNA (cytosine-3-)-methyltransferase activity
Parent terms: is a tRNA (cytidine) methyltransferase activity
